Organism: Rattus norvegicus
Source: Gene Ontology annotations
Aspect: biological process
Evidence codes: ISO sequence orthology

Genes annotated directly (1):
- Slc10a4 (solute carrier family 10, member 4): involved in, ISO

GO term: regulation of neurotransmitter loading into synaptic vesicle
Any process that modulates the frequency, rate or extent of neurotransmitter loading into synaptic vesicles.
Identifier: GO:0099162
Synonyms: regulation of neurotransmitter uptake into synaptic vesicle; regulation of synaptic vesicle neurotransmitter loading
Parent terms: is a regulation of neurotransmitter transport; is a regulation of synaptic vesicle cycle
Regulates: regulates neurotransmitter loading into synaptic vesicle
